periventricular stratum of r7Tr
Mus musculus (genes given as human orthologs), Harmonizome dataset Allen Brain Atlas Adult Mouse Brain Tissue Gene Expression Profiles

Set type: tissue
Association: gene-tissue associations by differential expression of gene across tissues
Measurement: gene expression by in situ hybridization

High expression (708):
COL13A1, MKKS, CEP164, ITPRIP, ZNF112, SNRPN, TCF19, PUS7, ACP6, TMTC3, RPL17, TRAT1, IDH3B, SERAC1, DSC2, DNAJC5G, ADPRH, IQCH, WFIKKN1, DCAF11, PLAAT5, EEF1A1, DNAJC27, PARG, HYAL2,
MBTPS2, BEND3, ADSS2, ZNF704, LEMD3, DCDC1, CCDC97, CSGALNACT2, YJU2B, JAK3, GAS2L1, IDH3G, PAX4, RIPPLY2, SSBP3, DDX11, RUVBL1, KAT5, SCAPER, SMIM23, ZCRB1, METTL15, SPMAP2, LRRC52, LTA4H,
ERICH3, PHKG2, ARMCX5, PKD2L1, VSIG1, LOC100505478, CIMAP1A, LRRC47, RBM3, CATSPER2, GAN, NSRP1, ZNF142, FGGY, PSMD1, UHMK1, LIPT2, GFRA4, NDUFAF7, BOLA1, DMBX1, KLB, CYP2S1, PDSS2, TMEM192,
CDKN2B, MFN2, UGT1A6, ASCC3, BICD1, NDUFC1, ADH5, PRKAA1, TRAPPC8, KCTD19, GAB1, PDZD7, PAPLN, UCP3, WDR20, ZNF106, TBATA, CKAP2L, NODAL, ZNF846, PDE7A, MISO1, PRKDC, APOBR, RAB23,
TRIQK, RABGAP1, BRCC3, CLEC10A, LAMA1, SNX32, ZNF665, RABEP1, KLF1, ALX1, UBE3C, ABCA13, LRP1B, SNAP23, TAFAZZIN, KCP, AARD, ALDH5A1, CCDC90B, SLC22A23, ATP6V1A, ARHGEF10L, DDT, LIN9, C8orf74,
PGK1, PDE3B, MGAT4B, MUL1, PHB1, MAST4, CLCN6, PKHD1L1, FAN1, TYW3, SUDS3, FBXW2, GALR2, PAFAH1B3, KLC4, GSPT1, OLIG3, TTC38, FAM227A, DCAF8, PIGX, DDX1, RBPMS2, HSPA4L, NDUFAF2,
LINGO4, MECR, TMEM127, RAVER1, ANKRD61, NFATC2IP, NSDHL, MOV10L1, SCN9A, SAMD15, WDR35, SNX27, RNF6, DIP2C, VRTN, ABCC8, HELQ, OAT, SLC35B3, MRPS25, ADAMTSL4, IPMK, SLC35B1, QNG1, PRKAR1B,
IFNE, EIF2S2, NOL7, SUCLA2, IPO8, HYPK, LCN6, FASTK, MRPL11, CISD3, MFSD12, WDR73, CDC5L, USP49, DIS3L, ZNF622, RAB29, PPIP5K2, GAL3ST2, NDST2, CLPTM1, RB1CC1, CDC50A, COG6, ACAD9,
OR10Q1, RPUSD4, FBXO11, PYROXD2, CCDC38, ADAMTS10, XIRP1, MOCOS, RHOA, DNAJA2, SRP68, MAB21L2, PLEKHN1, NT5C3B, TADA2B, NRL, UBE2Z, ENPP4, REM1, DESI2, CLASP1, FAM174A, DMAC2, SYCP2, KCNK9,
CUL4B, ANKRD34B, MCTS1, EVX1, GKAP1, LAMB1, TC2N, LRRC8C, SAE1, SUPT3H, ONECUT2, SPTSSA, SNN, FAU, NDUFS1, IGSF23, KCNH2, ADAMTS17, WDR70, CEP57, TAF1B, LIN52, HMX1, HDHD3, SPOCK2,
AIF1, ELAVL1, ANAPC2, XTBD1, ITGA6, KBTBD3, FECH, IFNG, PPY, TTC34, PRSS38, KPNB1, IDS, DHX29, RPL28, TANGO6, TRIM66, ZNF616, ISCA2, LRPPRC, STX7, BORCS8, PTCRA, TGFB1, PHF20,
RLIG1, GTF3A, GHR, FASTKD3, JAK2, ARHGEF16, PRPF40B, NAA50, ALDH1A3, TPCN2, GGA3, MARS1, C9orf72, RANBP3, NELFB, PTBP2, GARS1, PLEKHM2, MED18, SAMM50, TAS2R38, TERB1, TBC1D15, PRXL2B, PLBD2,
SAMD10, FOXI2, EMC10, KIF5A, DDX27, DECR2, SRP54, INMT, KIAA0930, SRI, SDAD1, PRDM10, CAPZA3, KLHDC9, LRRC10, GFRAL, ETV3, COXFA4, ZNF398, VPS35L, VEGFB, ACLY, SEC23A, ING1, OTC,
CCDC61, RAB11A, ENY2, MAP2K7, PAX8, PGCKA1, TSTD2, OGDH, OR51T1, ATRIP, PCDH9, RNF222, COG7, MOB4, PAX5, PARPBP, RNF212, TMEM139, CS, FAM170A, MAP4K2, AWAT1, PTGR2, PPP2R1A, GADD45GIP1,
BIN3, STX17, MTHFD2L, TOM1L2, VCPIP1, MREG, ABHD8, UBE2D2, BIVM, ARFGEF2, DYDC2, TYMP, TAS2R46, CEP162, EIF3J, PSMC2, KLK14, MKNK2, UAP1, SCFD1, BHMT2, TMEM43, XPNPEP2, CHRM5, ZNF518A,
PLEKHS1, ZNF341, RTRAF, FASTKD2, PBX1, ENO1, OGDHL, BTRC, ACAT1, BABAM1, PPFIBP2, TARM1, EIF4EBP3, DDRGK1, KIF1A, C1GALT1C1, GATAD1, JKAMP, MID1, EXOC6B, MITF, APOO, RRAGB, SLC16A6, KPLCE,
MYH7, SLC39A9, IFT27, FARSA, RTL5, SMG8, NAPB, GREB1L, TMEM61, GRAMD2B, CD80, COG5, RTN3, PRDM5, ZNF827, ADAM9, CEBPG, NRBP1, YPEL4, IGF1, NOX1, GPX2, DLST, TP53INP2, TAMM41,
SYNJ2BP, TMEM260, HMX3, NAE1, SPESP1, SNRPD3, LY6G6C, PIP5KL1, ABHD10, SH3TC1, NOBOX, INO80D, TMPRSS11F, MSGN1, MOSPD3, NPRL3, APCS, TAF6, TAS2R42, AIFM2, TMEM165, MYRFL, SLC15A4, B4GALNT2, HAUS1,
SIN3A, ADAM19, PPP2R5E, NACC1, EIF2A, MIP, ST8SIA4, ZNF274, MSANTD4, CYTH4, FOXO4, ANKRD13D, PANK4, MICB, ABAT, ADAMTS6, MCM9, LSMEM1, NDUFB6, DGKQ, SMAP2, TMED5, SPINT4, PEX11B, ZFX,
PCDHB16, HDAC3, ZNF585A, RHOT1, DHRS1, PLEKHM1, RIDA, NXN, RBBP5, ABCB11, TM9SF4, MGAT5, PRLHR, HOXA2, HOXB3, CDA, MORF4L1, ATXN7L3, YTHDF1, ATP8B1, CAPN15, CHM, KLHL9, MROH1, MINDY1,
ATP10B, ADGRG4, LEPROT, PRPF3, AP1M1, KMT2A, PITPNM3, OR10C1, PSMF1, TLN1, PTCD2, ESRRG, SYCP3, DET1, SLC24A4, PTDSS1, ADD2, MPHOSPH8, PSAPL1, ZNF251, PRODH2, IQSEC1, NUS1, H2AZ2, SLC2A6,
MRPL10, COPS5, PSPN, TSC22D3, TENT5D, DDR1, PRORP, HYKK, GTF2E1, AGR2, NSD2, TINAG, FUNDC1, LMNTD2, GEMIN5, TRMT112, ELAPOR2, GLRX3, COA3, TMEM169, TSHB, UGCG, BPIFB1, SLC12A6, KLHDC10,
VSIG10, RBMS3, KIF23, HERPUD1, PIK3CB, EVA1B, MVB12B, LYRM4, TTN, DOK7, NLRP12, GLT1D1, GGA2, FANCA, BCLAF3, EIF2S3, MTREX, LMX1A, FBXO41, INSRR, TRIM26, NHS, SH3BP5L, PPHLN1, SNTG1,
NME4, MICALL2, FRS3, UGT2A3, SCGN, TMF1, UBE2N, SDR16C5, TAF7L, MAD1L1, MB, TKTL2, DCUN1D4, INSC, ZNF597, IGF2R, GPRIN2, CLEC4D, MAST2, MAD2L1BP, GABRR2, MMEL1, GEMIN6, RIC3, REL,
LRCH2, UROD, GOLGB1, SACK1B, TSPAN17, DAO, NDUFA1, FIMP1, NEK9, ASB2, MCM8, PPP2R3C, CIB3, AUH, GORASP2, MSH6, SYT4, TBC1D9B, DRC10, RNF217, KYAT3, AGO1, UCK1, METTL26, ELOC,
SLC30A5, PRPF18, CLASP2, CAPN7, CHCHD7, IL7R, ZNF276, CAPN1, ASB14, DNMT3A, TMC4, C20orf141, SCTR, RPRD1B, GALNTL5, PSMC6, EIF3H, FHOD3, TECR, ELF4, TMEM255B, ANGPTL6, FMN1, HEXA, PDCL3,
UBE2V2, ELOVL7, SCAP, NCKIPSD, LRRC34, TMCO1, WDR45, MET, TOR1AIP1, ME3, CTNNBIP1, SNX22, MICU3, EPG5, CUEDC2, ZC3HAV1L, TMEM225, LETM2, EPS15L1, ACTL6A, PARD6B, EIF2B3, STRA13, CELSR1, RNF145,
PHOX2A, DNAJC25, ERVFRD-1, MTMR2, UFC1, ANKEF1, ACACA, KLHDC2, NDUFA7, SLIRP, AQP1, TRPV1, MAPK11, EIF3K, CCDC89, UBE2L3, FOXF1, MGAM, PLEKHB2, DHX37, CCT3, NKPD1, PLCL1, RAD52, SRP19,
KCNA3, B4GALT5, H3C8, HOXC13, ELP1, SLC25A39, PLSCR5, TRIM8

Low expression (443):
AREG, RAD51AP1, CDCA3, LECT2, TMEM144, SCN5A, TTC8, F2RL1, TRAF1, NOP16, GPR26, APPBP2, TLCD4, SP110, RGMB, BTBD3, DHRS11, SSX2IP, PRMT2IP, CPT1B, HHIPL2, REEP3, GDF6, LRRC40, POLR1G,
MED29, IGSF3, PLEKHO2, ARHGAP17, SERPINA1, NUP88, SIRPB1, EIF3M, POFUT3, LRRC42, PCK2, MTERF4, SNU13, WDR45B, HOXC12, SNX11, PFAS, TBPL1, E2F1, POLE2, DHX33, INPP1, FRMD6, BKGD, PRSS23,
CCDC59, AUP1, PAN3, SPATA2L, CDC42EP1, APOC4, PLXNC1, VMAC, MCOLN2, MFAP2, YIPF5, NABP2, NTMT1, SMTNL1, SLC17A9, MANSC4, DAPK2, FGD6, TRIM47, THAP1, GDPGP1, FAM32A, MICAL2, CXCL17, ITM2B,
CHST6, ZSCAN20, GPR3, ALDH3A2, MORC1, GIMAP6, NNMT, CCDC77, CDCA5, IL24, C3orf70, EBI3, EGR1, C5orf52, HMG20A, ZMYND11, SOBP, HSD17B4, EMP3, SDS, PRDM9, ARG1, KRAS, KANSL1, MPIG6B,
C19orf25, CYRIA, THBD, TRDN, ALAS1, KDM3A, C1orf56, DAB1, TENM4, GALNT18, EMC3, EDARADD, TBC1D10A, SHTN1, PLA2G15, CDC42SE1, CA12, ATP6V1B1, TUBG2, AGPAT1, THOC2, METAP2, EIF4EBP1, TRIB2, RNF135,
KMT5C, ZBTB33, GTF2E2, SPATA32, NCAPH, ANAPC16, ESM1, BSND, INF2, CA4, NR4A1, GRM1, TMBIM6, ARHGEF2, GPR39, FAM89A, LUC7L, ECHDC1, ATXN1, CPN1, DDX39B, SLC16A13, IFRD1, MTG2, CHCHD6,
GNMT, PROZ, PHTF2, DCBLD1, FAM133B, DERL1, RPAP2, LAP3, ARAF, LYRM2, NATD1, PADI6, ATF7IP, RNF180, DCTN5, ARHGEF18, ELMO2, EIF3B, RNF122, ZNF426, CRTAP, SCLY, FNDC7, G6PC2, RNASEK,
PCDHGB3, BHLHA15, MRPS17, RCC1, MGAT1, MPLKIP, KCNK10, RSU1, PHF23, ZNF408, POGK, ETFBKMT, QPCT, OBP2B, FBP2, POLE3, SLC3A1, GCK, FCMR, PSMG3, IDO2, ATP6V0A4, CD40, HTRA3, AHR,
TIMMDC1, ITGB7, OR4B1, LIX1, INPPL1, GCH1, DIABLO, SLC23A1, PRND, LRRC26, MCOLN3, ARF6, COL18A1, PAX3, RYBP, FGG, CDK7, ADAM12, MATN2, OSBPL10, TMEM100, ZNF282, GPR88, TMEM174, FBXW4,
SFSWAP, SYS1, VILL, CTNND1, PGM2L1, AGBL5, TREML1, ASPN, CHRNB2, ZC3H10, KCNK5, CRTC2, MRI1, SNRNP70, CILK1, PUM1, ERLEC1, SGCE, CCR3, VGLL4, ADH7, RSF1, UBL7, B4GALT3, DOK3,
PIK3R6, RNF144B, ADGRA2, HYAL1, DDAH1, RBM8A, RABEPK, APOF, LRRC32, NHEJ1, RPL11, NUP42, FANK1, BLK, AVP, ELL, OLR1, PPM1M, DCTN2, TOMM6, ZFAND3, REEP2, OR4K2, SSR3, BROX,
TSPYL1, RP1L1, CCDC198, CHAC2, ARHGAP45, ERBB2, CHST4, GNL1, S100G, DHX32, PRR23A, MACC1, SLC1A2, IL36A, RPL27, AIRIM, LMCD1, MAT2A, FIZ1, RRP7A, CHMP7, VMA22, OR5A1, EBP, FAM110A,
AGXT, NSMCE4A, EIF2AK3, USP24, CFAP410, SORCS2, EAF2, RFX7, GYPC, PUM3, C2CD4C, BHLHA9, RGS1, TCP1, ZNF334, TEP1, EIF4EBP2, CCL21, GATD1, CCSAP, GLOD5, CDX1, TNNC1, SYT1, OR1L6,
TMEM11, FBH1, CYP3A5, DYNC1LI1, MBNL2, SESN2, YJU2, KCNK18, TGM4, PLA2G3, FLCN, LZTS3, LHX2, PKM, KMT5B, BAZ1B, MOXD1, TRAM1, KLF15, NXNL1, MAGEH1, XRCC4, MPRIP, PDZD11, LNX2,
JAM2, ZNF638, TNRC18, B9D2, STAT5B, SLC16A11, CENPH, VPS8, CD47, CERT1, SERPINA6, OLFML3, ADA, USP1, BANP, ADAT2, ETV4, NUMB, HMCN1, HNRNPH1, WWTR1, GGA1, INTS13, CD300E, TSPAN10,
RAC1, TNNI3, VASH1, MPP3, TAOK1, SQOR, PLA2G10, PHAF1, CEP290, IL31RA, RBMX2, TSPAN9, SNX18, SLC36A2, NCOA1, EDF1, CNFN, CTSA, EXOSC7, MACIR, EFCAB6, KRT13, DCAF12, SERBP1, IFNA4,
SMPD2, FANCD2, INTS8, STRC, PDC, SAP130, MAP3K12, GFPT2, UHRF1, CTU1, CACNG3, SPTLC1, KCNMB4, SERINC4, PTH2R, TRIM68, CD7, CALHM2, LYPD1, LIPG, EYA4, CSN3, RHOBTB3, HTRA4, GABRB2,
ADAT1, CINP, TMEM116, ENG, CHTF8, CD68, TMC8, ZC3H12B, PRPF6, PGLYRP1, FXN, NMD3, PLCL2, RRH, CENPT, C16orf46, ACSM3, CNNM4
